Organism: Arabidopsis thaliana
Source: Gene Ontology annotations
Aspect: biological process
Evidence codes: IGI genetic interaction; IMP mutant phenotype

Genes annotated directly (3):
- RBR1 (retinoblastoma-related 1): acts upstream of or within, IMP PMID:18976913
- AT1G30670 (basic helix-loop-helix (bHLH) DNA-binding superfamily protein): involved in, IGI with AT2G34820 PMID:29395928
- AT2G34820 (basic helix-loop-helix (bHLH) DNA-binding superfamily protein): involved in, IGI with AT1G30670 PMID:29395928

GO term: generative cell differentiation
The process in which a relatively unspecialized cell acquires specialized features of a generative cell. The generative cell gives rise to the sperm cells in the male gametophyte.
Identifier: GO:0022619
Parent terms: is a cell differentiation; part of microgametogenesis
